Organism: Caenorhabditis elegans
Source: Alliance of Genome Resources disease annotations
Evidence codes: IEA electronic annotation

Associated genes (1):
- hif-1 (Hypoxia-inducible factor 1;PAS domain-containing protein): marker via orthology, IEA based on HIF1A (Hsa)

Disease: olfactory neuroblastoma
A malignant olfactory neuroblastoma arising from the olfactory epithelium of the superior nasal cavity and cribriform plate. It is uncommon (3% of nasal tumors) and rarely is associated with the production of excess hormones (e.g., SIADH, Cushing Syndrome). It has a high propensity for multiple local recurrences and bony metastases. (From Holland et al., Cancer Medicine, 3rd ed, p1245; J Laryngol Otol 1998 Jul;112(7):628-33)
Identifier: DOID:369
Synonyms: Aesthesioneuroblastoma; aesthesioneuroblastomas; asthesioneuroblastoma; Esthesioneuroblastoma; Esthesioneuroblastomas; esthesioneuroepithelioma
Parent terms: is a olfactory nerve disease; is a malignant olfactory nerve neoplasm; is a neuroblastoma
